# positive regulation of transcription of Notch receptor target

Organism: Bos taurus
Source: Gene Ontology annotations
Aspect: biological process
Evidence codes: IBA biological aspect of ancestor; IEA electronic annotation; ISS sequence or structural similarity

The activation of transcription of specific genes as a result of Notch signaling, mediated by the Notch intracellular domain.

Genes annotated directly (4):
- MAML1 (mastermind like transcriptional coactivator 1): involved in, IEA; IBA
- MAML2 (mastermind like transcriptional coactivator 2): involved in, IEA; IBA
- MAML3 (mastermind like transcriptional coactivator 3): involved in, IEA
- RBPJ (recombination signal binding protein for immunoglobulin kappa J region): involved in, ISS; IEA

Identifier: GO:0007221
Parent terms: is a positive regulation of transcription by RNA polymerase II; part of Notch signaling pathway
